Transcription factor: HIF1A (hypoxia inducible factor 1 subunit alpha)
Species: Homo sapiens
Database: ChEA3, ARCHS4 co-expression library
Content: the 300 genes whose expression follows the factor's most closely across public RNA-seq samples

Co-expressed genes (300):
TACC1, TRIM60P9Y, ITGB1, IL6ST, CCDC149, ADAM9, CLEC4G, ITGAV, OSMR, MYOF, CLIC4, FRMD6, FOSL2, GNG12, ATP13A3, LAMC1, TPM4, CALU, FNDC3B, RASIP1, FN1, AHR, NRP1, FBN1, PLOD2,
DHCR24, TRAM2, MYO1B, NT5E, FSTL1, STAB2, THBS1, ACSL4, SRPX, CRIM1, EXT1, LOX, CD44, IL1R1, CAPN2, TEAD1, GPX8, LOXL2, SLC38A2, MRO, PALM2AKAP2, ITGA3, IQGAP1, TGFBI, AFF4,
MMP14, HEG1, ARSJ, PVR, SMARCA1, NEK7, LAMB1, ATL3, TRAM1, TXNRD1, NOTCH2, RAI14, ANXA5, ANXA2, CLMP, FBXO40, CD109, CDH11, TMX3, EPG5, SEC23A, SDC4, ASPH, TWSG1, ITGA2,
VEGFC, MICAL2, MCFD2, CKAP4, FERMT2, CAVIN1, SSR3, TWF1, EVC, NIBAN2, ACTN1, CD59, CAV1, GREM1, DCBLD2, PARVA, CHST3, FGF2, CALD1, FKBP9, RCN1, PTPN14, LIMA1, MYO1E, KIRREL1,
NID2, SDCBP, LATS2, PTGS2, COX6B1, ADAM10, GNS, RBMS1, TRIO, LOXL1, CUL4B, CLTC, MYH9, CTNNA1, TMED7, COL12A1, RPS15, LMAN1, FLNA, FAM114A1, CTNNB1, ADAMTS12, GALNT10, WNT5A, GBE1,
CDC50A, COL5A1, GLIPR1, SERPINH1, DSE, CAST, ASCC3, ARHGAP29, EHD2, ITCH, PXDN, SMAD3, ITGA11, ERBIN, CCDC80, TNPO1, LTBP2, NFKBIZ, TIPARP, KIF5B, ETF1, FKBP10, NAMPT, RPL36, FZD6,
ALG5, FLNB, ABL2, INHBA, SEPTIN10, TNFRSF12A, PALLD, ALCAM, NTN4, PTX3, RASSF8, ITGA5, AFAP1, SNAI2, MRC2, BZW1, HDLBP, DNAJC13, EXT2, CANX, CDC42EP3, PGPEP1L, TRIP12, ATP5MC2, MET,
MMP2, PHLDB2, COX5B, ASAP1, PPIP5K2, TNC, BCAR3, SNAPC1, AMIGO2, GLS, ITGBL1, PRSS23, LDHA, SEMA3C, FOSL1, ATP2B4, SETD7, ITPRIPL2, ATP5MF, SEC61A1, UGCG, KLHL5, SPARC, CORO1C, GPR176,
GNB4, DLC1, ANTXR1, CPD, ARCN1, DDR2, TAGLN, SHC1, COL6A1, PKM, TUBB6, PTPRK, ATP5IF1, COL6A3, ALDH1L2, IL13RA1, TGFBR2, ANLN, COL6A2, RPL18, PDGFC, COL5A2, TNFRSF10D, LAMB2, THBS2,
H3-3A, PLOD1, CCN1, FAM91A1, COX4I1, RAB23, UBL5, DDX3X, COL4A2, SMURF2, FAU, IPO7, KTN1, NCEH1, NNMT, ANTXR2, COX5A, PLAUR, EPS8, IKBIP, TM9SF3, ADAMTS1, BMP1, OXSR1, ACTR3,
B4GALT1, ELOB, SNX18, NDUFB11, BACH1, CSGALNACT2, AMOTL2, KDELR3, COL1A2, SH3BP4, SLF1, DOCK5, ADAM17, TMEM165, BMAL2, TGFB2, NDUFA2, COL1A1, NDUFA3, AGFG1, CEMIP, MAPK6, ATP5ME, PLS3, SLC25A24,
RPL32, LMO7, PDCD1LG2, GALNT2, TIMP2, COQ10B, ATP5MG, APLP2, RECK, IGFBP4, EPHA2, COPB1, DRAM1, EFEMP2, TNFRSF10B, RCN3, TMOD3, IFNWP19, CHSY1, TMED7-TICAM2, MAML2, RAD23B, STC2, VCL, RPLP1
